Organism: Drosophila melanogaster
Source: Alliance of Genome Resources curated wild-type expression

Genes expressed here (13):
- Dr (Drop): (embryonic stage 16, in situ reporter) PMID:9272951
- Eaat1 (Excitatory amino acid transporter 1): (dorsal closure stage, in situ reporter) PMID:18296030; (embryonic stage 12, in situ reporter) PMID:18296030; 5 more
- eEF1alpha1 (eukaryotic translation elongation factor 1 alpha 1): (embryonic stage 15, in situ reporter) PMID:18296030; (embryonic stage 16, in situ reporter) PMID:18296030; 1 more
- fabp (fatty acid binding protein): (embryonic stage 13, RNA in situ) PMID:18296030; (embryonic stage 14, RNA in situ) PMID:18296030; 5 more
- ftz (fushi tarazu): (late extended germ band stage, in situ reporter) PMID:18296030; (embryonic stage 11, in situ reporter) PMID:18296030; 11 more
- Gp150 (Gp150): (embryonic stage 11, in situ reporter) PMID:9144202; (embryonic stage 12, in situ reporter) PMID:9144202; 6 more
- Nagk (N-acetylglucosamine kinase): (embryonic stage 15, RNA in situ) PMID:18296030; (embryonic stage 14, RNA in situ) PMID:18296030; 5 more
- naz (nazgul): (embryonic stage 16, in situ reporter) PMID:20980602; (embryonic stage 15, in situ reporter) PMID:20980602; 1 more
- Nep4 (Neprilysin 4): (embryonic stage 15, RNA in situ) PMID:18296030; (embryonic stage 16, RNA in situ) PMID:18296030
- NimC4 (Nimrod C4): (embryonic stage 16, RNA in situ) PMID:18296030; (dorsal closure stage, RNA in situ) PMID:18296030; 5 more
- nrv2 (nervana 2): (embryonic stage 16, in situ reporter) PMID:18296030
- sli (slit): (embryonic stage 17, in situ reporter) PMID:9144202; (embryonic stage 13, in situ reporter) PMID:9144202; 6 more
- zyd (zydeco): (embryonic stage 14, RNA in situ) PMID:18296030; (embryonic stage 15, RNA in situ) PMID:18296030; 2 more

Structure: medial cell body glial cell
Cell body glial cell located in the ventral cell body rind of the embryonic/larval ventral nerve cord, lateral to the medial-most cell body glia. Its position varies between 20% and 80% along the mediolateral axis. It develops from the NB6-4 neuroblast (Beckervordersandforth et al., 2008).
Identifier: FBbt:00001300
Synonyms: M-CBG; medial CBG; medial cortex glial cell; medial cortex-associated glial cell
Parent terms: is a ectodermal derivative; is a larval VNC cell body glial cell
